gastrulation
Drosophila melanogaster, Gene Ontology annotations

A complex and coordinated series of cellular movements that occurs at the end of cleavage during embryonic development of most animals. The details of gastrulation vary from species to species, but usually result in the formation of the three primary germ layers, ectoderm, mesoderm and endoderm.

Identifier: GO:0007369
Parent terms: is a embryonic morphogenesis
Child terms with annotated genes: gastrulation with mouth forming first (43); formation of primary germ layer (31); epithelial cell morphogenesis involved in gastrulation (9); cell migration involved in gastrulation (17); convergent extension involved in gastrulation (6)
Aspect: biological process
Evidence codes: IEP expression pattern; IMP mutant phenotype; NAS non-traceable author statement

Genes annotated directly (10):
- Z600 (Z600): involved in, NAS PMID:14517537; NAS PMID:14616073
- twi (twist): involved in, IMP PMID:3416836
- CG13427 (uncharacterized protein): involved in, IEP PMID:15716118
- Raf (Raf oncogene): involved in, IMP PMID:14602078
- mthl1 (methuselah-like 1): involved in, IMP PMID:24222713
- Ras85D (Ras oncogene at 85D): involved in, IMP PMID:14602078
- tor (torso): involved in, IMP PMID:14602078
- stg (string): involved in, IMP PMID:10850494
- Dtg (Dpp target gene): involved in, IEP PMID:15716118
- sala (spalt-adjacent): involved in, IEP PMID:15716118

Further genes annotated to more specific terms (74):
- sgl (sugarless)
- cta (concertina)
- sli (slit)
- Traf4 (TNF-receptor-associated factor 4)
- Rho1 (Rho1)
- trbl (tribbles)
- dpp (decapentaplegic)
- fliI (flightless I)
- ric8a (ric8a)
- btsz (bitesize)
- Drp1 (Dynamin related protein 1)
- Ptp61F (Protein tyrosine phosphatase 61F)
- srw (shrew)
- Rok (Rho kinase)
- shg (shotgun)
- Gprk2 (G protein-coupled receptor kinase 2)
- spi (spitz)
- sfl (sulfateless)
- Gbeta13F (G protein beta subunit 13F)
- Pld (Phospholipase D)
- ea (easter)
- mam (mastermind)
- sna (snail)
- byn (brachyenteron)
- htl (heartless)
- btd (buttonhead)
- RhoGAP68F (Rho GTPase activating protein at 68F)
- fkh (fork head)
- upd1 (unpaired 1)
- RhoGEF2 (Rho guanine nucleotide exchange factor 2)
- abd-A (abdominal A)
- scw (screw)
- wntD (wnt inhibitor of Dorsal)
- arm (armadillo)
- T48 (Transcript 48)
- Ubx (Ultrabithorax)
- eve (even skipped)
- Hn (Henna)
- Prosalpha6 (Proteasome alpha6 subunit)
- bap (bagpipe)
- Irp-1A (Iron regulatory protein 1A)
- nst (nesthocker)
- zen (zerknullt)
- smog (smog)
- run (runt)
- 5-HT2A (5-hydroxytryptamine (serotonin) receptor 2A)
- pbl (pebble)
- sog (short gastrulation)
- amx (almondex)
- gol (goliath)
- cad (caudal)
- gd (gastrulation-defective)
- RhoGAP71E (Rho GTPase activating protein at 71E)
- ths (thisbe)
- baz (bazooka)
- hop (hopscotch)
- sage (salivary gland-expressed bHLH)
- tld (tolloid)
- tkv (thickveins)
- pan (pangolin)
- Ggamma1 (G protein gamma subunit 1)
- Abl (Abl tyrosine kinase)
- wol (wollknaeuel)
- fog (folded gastrulation)
- slp1 (sloppy paired 1)
- mys (myospheroid)
- stumps (stumps)
- sqh (spaghetti squash)
- srp (serpent)
- pyr (pyramus)
- tsg (twisted gastrulation)
- jeb (jelly belly)
- bin (biniou)
- hkb (huckebein)
